# copper ion import (GO:0015677)

Organism: Homo sapiens
Source: miEAA, GO Annotations indirect mature

microRNAs (178):
hsa-miR-518c-5p, hsa-miR-6720-5p, hsa-miR-6803-5p, hsa-miR-297, hsa-miR-3664-5p, hsa-miR-4793-3p, hsa-miR-6822-3p, hsa-miR-211-5p, hsa-miR-197-3p, hsa-miR-2681-5p, hsa-miR-1976, hsa-miR-296-3p, hsa-miR-1227-3p, hsa-miR-3650, hsa-miR-652-3p, hsa-miR-3978, hsa-miR-511-3p, hsa-miR-19b-3p, hsa-miR-6747-3p, hsa-miR-4437, hsa-miR-130b-3p, hsa-miR-495-3p, hsa-miR-485-5p, hsa-miR-4252, hsa-miR-4697-5p,
hsa-miR-574-5p, hsa-miR-548bb-3p, hsa-miR-615-3p, hsa-miR-522-5p, hsa-miR-519a-5p, hsa-miR-6832-3p, hsa-miR-5582-5p, hsa-miR-92a-1-5p, hsa-miR-26b-5p, hsa-miR-493-5p, hsa-miR-4478, hsa-miR-766-3p, hsa-miR-1297, hsa-miR-301b-3p, hsa-miR-185-5p, hsa-miR-1277-5p, hsa-miR-4537, hsa-miR-508-5p, hsa-miR-6851-5p, hsa-miR-5571-3p, hsa-miR-4488, hsa-miR-760, hsa-miR-223-5p, hsa-miR-518e-5p, hsa-miR-4665-5p,
hsa-miR-1257, hsa-miR-6808-5p, hsa-miR-3529-3p, hsa-miR-5197-5p, hsa-miR-548d-3p, hsa-miR-6499-3p, hsa-miR-4722-3p, hsa-miR-3173-3p, hsa-miR-8057, hsa-miR-3177-5p, hsa-miR-16-5p, hsa-miR-3924, hsa-miR-661, hsa-miR-4295, hsa-miR-92a-3p, hsa-miR-3929, hsa-miR-6893-5p, hsa-miR-4755-5p, hsa-miR-875-3p, hsa-miR-518d-5p, hsa-miR-1237-3p, hsa-miR-4279, hsa-miR-1827, hsa-let-7b-5p, hsa-miR-4306,
hsa-miR-6776-5p, hsa-miR-1910-3p, hsa-miR-4649-3p, hsa-miR-5011-5p, hsa-miR-188-3p, hsa-miR-3666, hsa-miR-6128, hsa-miR-320a-3p, hsa-miR-3613-3p, hsa-miR-623, hsa-miR-6884-5p, hsa-miR-500b-3p, hsa-miR-3123, hsa-miR-148b-3p, hsa-miR-6849-3p, hsa-miR-6742-3p, hsa-miR-6751-5p, hsa-miR-24-3p, hsa-miR-4682, hsa-miR-454-3p, hsa-miR-3156-3p, hsa-miR-548an, hsa-miR-1275, hsa-miR-1262, hsa-miR-1260a,
hsa-miR-122-5p, hsa-miR-222-3p, hsa-miR-4722-5p, hsa-miR-4701-3p, hsa-miR-3689d, hsa-miR-4501, hsa-miR-3614-3p, hsa-miR-548z, hsa-miR-548ac, hsa-miR-4327, hsa-miR-27a-3p, hsa-miR-548h-3p, hsa-miR-665, hsa-miR-21-5p, hsa-miR-542-3p, hsa-miR-92b-3p, hsa-miR-6501-3p, hsa-miR-7854-3p, hsa-miR-6846-5p, hsa-miR-940, hsa-miR-567, hsa-miR-1260b, hsa-miR-9-5p, hsa-miR-335-5p, hsa-miR-99a-5p,
hsa-miR-26a-5p, hsa-miR-451b, hsa-miR-6848-5p, hsa-miR-523-5p, hsa-miR-98-5p, hsa-miR-520g-5p, hsa-miR-7703, hsa-miR-526a-5p, hsa-miR-616-5p, hsa-miR-7-2-3p, hsa-miR-6512-3p, hsa-miR-4432, hsa-miR-520c-5p, hsa-miR-6513-3p, hsa-miR-3938, hsa-miR-519b-5p, hsa-miR-4465, hsa-miR-6869-5p, hsa-miR-4517, hsa-miR-455-3p, hsa-miR-183-5p, hsa-miR-6758-3p, hsa-miR-5006-3p, hsa-miR-519c-5p, hsa-miR-5579-5p,
hsa-miR-301a-3p, hsa-miR-130a-3p, hsa-miR-5583-3p, hsa-miR-6867-5p, hsa-miR-1237-5p, hsa-miR-5688, hsa-miR-4301, hsa-miR-518f-5p, hsa-miR-6891-5p, hsa-miR-4522, hsa-miR-6727-3p, hsa-miR-6736-5p, hsa-miR-27b-3p, hsa-miR-4283, hsa-miR-8062, hsa-miR-7109-5p, hsa-miR-1247-3p, hsa-miR-6511a-5p, hsa-miR-7-1-3p, hsa-miR-1299, hsa-miR-32-5p, hsa-miR-190a-3p, hsa-miR-3065-5p, hsa-miR-5580-3p, hsa-miR-204-5p,
hsa-miR-3925-5p, hsa-miR-124-3p, hsa-miR-4696
